Small Intestine-transit Amplifying Cell Of Small Intestine
Homo sapiens, Enrichr library Tabula Sapiens

Set type: marker genes of a cell type
Resource: https://tabula-sapiens-portal.ds.czbiohub.org/

Genes (100):
- ACTG1 (actin gamma 1)
- CALM1 (calmodulin 1)
- EEF1A1 (eukaryotic translation elongation factor 1 alpha 1)
- EEF1B2 (eukaryotic translation elongation factor 1 beta 2)
- FAU (FAU ubiquitin like and ribosomal protein S30 fusion)
- FOS (Fos proto-oncogene, AP-1 transcription factor subunit)
- FTH1 (ferritin heavy chain 1)
- FTL (ferritin light chain)
- GAPDH (glyceraldehyde-3-phosphate dehydrogenase)
- GSTP1 (glutathione S-transferase pi 1)
- HSP90AA1 (heat shock protein 90 alpha family class A member 1)
- HSP90AB1 (heat shock protein 90 alpha family class B member 1)
- HSPA1A (heat shock protein family A (Hsp70) member 1A)
- JUN (Jun proto-oncogene, AP-1 transcription factor subunit)
- KLF6 (KLF transcription factor 6)
- KRT19 (keratin 19)
- KRT8 (keratin 8)
- LGALS4 (galectin 4)
- MT-ATP6 (mitochondrially encoded ATP synthase 6)
- MT-CO1 (mitochondrially encoded cytochrome c oxidase I)
- MT-CO2 (mitochondrially encoded cytochrome c oxidase II)
- MT-CO3 (mitochondrially encoded cytochrome c oxidase III)
- MT-CYB (mitochondrially encoded cytochrome b)
- MT-ND1 (mitochondrially encoded NADH dehydrogenase 1)
- MT-ND2 (mitochondrially encoded NADH dehydrogenase 2)
- MT-ND3 (mitochondrially encoded NADH dehydrogenase 3)
- MT-ND4 (mitochondrially encoded NADH dehydrogenase 4)
- MT-ND4L (mitochondrially encoded NADH 4L dehydrogenase)
- MT-ND5 (mitochondrially encoded NADH dehydrogenase 5)
- MT1G (metallothionein 1G)
- MT2A (metallothionein 2A)
- NACA (nascent polypeptide associated complex subunit alpha)
- OLFM4 (olfactomedin 4)
- PHGR1 (proline, histidine and glycine rich 1)
- PIGR (polymeric immunoglobulin receptor)
- PTMA (prothymosin alpha)
- RACK1 (receptor for activated C kinase 1)
- REG1A (regenerating family member 1 alpha)
- RPL10A (ribosomal protein L10a)
- RPL11 (ribosomal protein L11)
- RPL12 (ribosomal protein L12)
- RPL13A (ribosomal protein L13a)
- RPL14 (ribosomal protein L14)
- RPL15 (ribosomal protein L15)
- RPL18 (ribosomal protein L18)
- RPL18A (ribosomal protein L18a)
- RPL19 (ribosomal protein L19)
- RPL21 (ribosomal protein L21)
- RPL26 (ribosomal protein L26)
- RPL27A (ribosomal protein L27a)
- RPL28 (ribosomal protein L28)
- RPL29 (ribosomal protein L29)
- RPL3 (ribosomal protein L3)
- RPL30 (ribosomal protein L30)
- RPL32 (ribosomal protein L32)
- RPL34 (ribosomal protein L34)
- RPL35 (ribosomal protein L35)
- RPL35A (ribosomal protein L35a)
- RPL36 (ribosomal protein L36)
- RPL37 (ribosomal protein L37)
- RPL37A (ribosomal protein L37a)
- RPL39 (ribosomal protein L39)
- RPL41 (ribosomal protein L41)
- RPL5 (ribosomal protein L5)
- RPL6 (ribosomal protein L6)
- RPL7A (ribosomal protein L7a)
- RPL8 (ribosomal protein L8)
- RPL9 (ribosomal protein L9)
- RPLP0 (ribosomal protein lateral stalk subunit P0)
- RPLP1 (ribosomal protein lateral stalk subunit P1)
- RPLP2 (ribosomal protein lateral stalk subunit P2)
- RPS11 (ribosomal protein S11)
- RPS13 (ribosomal protein S13)
- RPS14 (ribosomal protein S14)
- RPS15 (ribosomal protein S15)
- RPS15A (ribosomal protein S15a)
- RPS16 (ribosomal protein S16)
- RPS18 (ribosomal protein S18)
- RPS19 (ribosomal protein S19)
- RPS2 (ribosomal protein S2)
- RPS20 (ribosomal protein S20)
- RPS21 (ribosomal protein S21)
- RPS23 (ribosomal protein S23)
- RPS24 (ribosomal protein S24)
- RPS26 (ribosomal protein S26)
- RPS27 (ribosomal protein S27)
- RPS27A (ribosomal protein S27a)
- RPS28 (ribosomal protein S28)
- RPS29 (ribosomal protein S29)
- RPS3 (ribosomal protein S3)
- RPS3A (ribosomal protein S3A)
- RPS4X (ribosomal protein S4 X-linked)
- RPS5 (ribosomal protein S5)
- RPS6 (ribosomal protein S6)
- RPS7 (ribosomal protein S7)
- RPS8 (ribosomal protein S8)
- RPS9 (ribosomal protein S9)
- RPSA (ribosomal protein SA)
- TMSB10 (thymosin beta 10)
- TPT1 (tumor protein, translationally-controlled 1)
